Organism: Homo sapiens
Source: Harmonizome dataset Pathway Commons Protein-Protein Interactions
Set type: interacting protein
Association: protein-protein associations from low-throughput or high-throughput protein-protein interaction data
Measurement: association by data aggregation

Genes (9):
UBC NAA10 VPS26A NIBAN2 HYPK BAG3 NAA15 PSMA2 HNF4A

Set: DDI2
DNA-damage inducible 1 homolog 2 (S. cerevisiae).  (NCBI Entrez Gene Database, 84301)
Link: http://www.ncbi.nlm.nih.gov/gene/84301
